# xanthine transport

Organism: Schizosaccharomyces pombe
Source: Gene Ontology annotations
Aspect: biological process
Evidence codes: IBA biological aspect of ancestor

The directed movement of xanthine into, out of or within a cell, or between cells, by means of some agent such as a transporter or pore. Xanthine (2,6-dihydroxypurine) is a purine formed in the metabolic breakdown of guanine, but is not present in nucleic acids.

Genes annotated directly (1):
- SPOM_SPAC1399.01C (transporter): involved in, IBA

Identifier: GO:0042906
Synonyms: xanthine transmembrane transport
Parent terms: is a purine nucleobase transport
